Organism: Homo sapiens
Source: DSigDB
Evidence: Therapeutic Target Database

Inhibitor (5):
APH1B, BACE1, PSEN1, PSEN2, PTGS1

Drug s (1):
BACE1

Compound: (S)-flurbiprofen
